# Cardio-facio-cutaneous syndrome

Organism: Homo sapiens
Source: DisGeNET, all sources
Class: Congenital Abnormality

Score 0.3 or more (19):
- BRAF (B-Raf proto-oncogene, serine/threonine kinase)
- MAP2K1 (mitogen-activated protein kinase kinase 1)
- KRAS (KRas proto-oncogene, GTPase)
- MAP2K2 (mitogen-activated protein kinase kinase 2)
- HRAS (HRas proto-oncogene, GTPase)
- PTPN11 (protein tyrosine phosphatase non-receptor type 11)
- NRAS (NRAS proto-oncogene, GTPase)
- RAF1 (Raf-1 proto-oncogene, serine/threonine kinase)
- SOS1 (SOS Ras/Rac guanine nucleotide exchange factor 1)
- SHOC2 (SHOC2 leucine rich repeat scaffold protein)
- PPP1CB (protein phosphatase 1 catalytic subunit beta)
- RASA1 (RAS p21 protein activator 1)
- RASA2 (RAS p21 protein activator 2)
- RIT1 (Ras like without CAAX 1)
- RRAS (RAS related)
- SOS2 (SOS Ras/Rho guanine nucleotide exchange factor 2)
- LZTR1 (leucine zipper like post translational regulator 1)
- MRAS (muscle RAS oncogene homolog)
- A2ML1 (alpha-2-macroglobulin like 1)

Score below 0.1, mostly text-mined (9):
EPHB2, MAPK1, MAP2K7, SGSM3, ZHX2, NPPC, YWHAZ, CFC1, KANSL1

UMLS: C1275081
